# Spinal Cord Reperfusion Injury

Organism: Homo sapiens
Source: Rat Genome Database disease ontology annotations
Evidence codes: IDA direct assay; ISO sequence orthology

Adverse functional, metabolic, or structural changes in ischemic tissues resulting from the restoration of blood flow to the spinal cord, including swelling; hemorrhage; necrosis; and damage from free radicals.

Genes annotated directly (13):
- BAD (BCL2 associated agonist of cell death): treatment, ISO PMID:23643992
- BDNF (brain derived neurotrophic factor): treatment, ISO PMID:24361987
- BECN1 (beclin 1): treatment, ISO PMID:25374587
- CDK5 (cyclin dependent kinase 5): treatment, ISO PMID:25301568
- CDK5R1 (cyclin dependent kinase 5 regulatory subunit 1): treatment, ISO PMID:25301568
- CREB1 (cAMP responsive element binding protein 1): treatment, ISO PMID:17368520; ISO PMID:29310813
- CXCL12 (C-X-C motif chemokine ligand 12): ISO PMID:27760212
- CXCR4 (C-X-C motif chemokine receptor 4): ISO PMID:27760212
- GAPDH (glyceraldehyde-3-phosphate dehydrogenase): treatment, ISO PMID:30195603
- HSPA5 (heat shock protein family A (Hsp70) member 5): treatment, ISO PMID:24463125
- PROC (protein C, inactivator of coagulation factors Va and VIIIa): treatment, IDA PMID:10903607
- SIAH1 (siah E3 ubiquitin protein ligase 1): treatment, ISO PMID:30195603
- TLR4 (toll like receptor 4): ISO PMID:27760212

Identifier: DOID:9002138
Synonyms: spinal cord ischemia-reperfusion injury
Parent terms: is a Reperfusion Injury; is a Spinal Cord Ischemia
